Organism: Homo sapiens
Source: miEAA, GO Annotations indirect mature

microRNAs (938):
hsa-miR-548i, hsa-miR-33a-5p, hsa-miR-3191-5p, hsa-miR-3122, hsa-miR-510-3p, hsa-miR-6734-3p, hsa-miR-1286, hsa-miR-892c-3p, hsa-miR-1178-3p, hsa-miR-1247-5p, hsa-miR-4750-3p, hsa-miR-670-3p, hsa-miR-6842-5p, hsa-miR-7-5p, hsa-miR-4697-5p, hsa-miR-1245b-5p, hsa-miR-146b-5p, hsa-miR-208b-5p, hsa-miR-6077, hsa-miR-377-3p, hsa-miR-140-5p, hsa-miR-676-3p, hsa-miR-6509-5p, hsa-miR-511-5p, hsa-miR-2682-5p,
hsa-miR-548ak, hsa-miR-6782-5p, hsa-miR-5697, hsa-miR-6758-5p, hsa-miR-371a-5p, hsa-miR-4763-3p, hsa-miR-4510, hsa-miR-4789-3p, hsa-miR-4476, hsa-miR-3202, hsa-miR-5692c, hsa-miR-6879-3p, hsa-miR-7106-3p, hsa-miR-4772-3p, hsa-miR-4722-3p, hsa-miR-548an, hsa-miR-7853-5p, hsa-miR-631, hsa-miR-5692b, hsa-miR-498-5p, hsa-miR-4675, hsa-miR-3689b-3p, hsa-miR-4793-3p, hsa-miR-8485, hsa-miR-4797-5p,
hsa-miR-148a-5p, hsa-miR-6763-3p, hsa-miR-4758-3p, hsa-miR-17-3p, hsa-miR-202-5p, hsa-miR-6749-5p, hsa-miR-3128, hsa-miR-4761-5p, hsa-miR-6799-5p, hsa-miR-383-5p, hsa-miR-760, hsa-miR-4745-3p, hsa-miR-4534, hsa-miR-3663-5p, hsa-miR-185-3p, hsa-miR-374b-3p, hsa-miR-4688, hsa-miR-942-5p, hsa-miR-6790-3p, hsa-miR-6867-3p, hsa-miR-148b-3p, hsa-miR-6849-3p, hsa-miR-7705, hsa-miR-1273h-5p, hsa-miR-6499-3p,
hsa-miR-3667-3p, hsa-miR-142-3p, hsa-miR-4635, hsa-miR-137-3p, hsa-miR-1246, hsa-miR-548ar-5p, hsa-miR-526b-3p, hsa-miR-6840-3p, hsa-miR-1227-3p, hsa-miR-4693-5p, hsa-miR-6086, hsa-miR-6825-5p, hsa-miR-30a-3p, hsa-miR-6808-5p, hsa-miR-4441, hsa-miR-653-3p, hsa-miR-519d-3p, hsa-miR-508-5p, hsa-miR-3142, hsa-miR-3171, hsa-miR-375-3p, hsa-miR-4457, hsa-miR-5010-3p, hsa-miR-6833-3p, hsa-miR-18a-5p,
hsa-miR-19b-1-5p, hsa-miR-3611, hsa-miR-5194, hsa-miR-130b-3p, hsa-miR-6878-5p, hsa-miR-4282, hsa-miR-187-5p, hsa-miR-4802-3p, hsa-miR-488-5p, hsa-miR-3668, hsa-miR-26a-5p, hsa-miR-940, hsa-miR-6818-3p, hsa-miR-6771-3p, hsa-miR-4252, hsa-miR-3148, hsa-miR-6734-5p, hsa-miR-2355-5p, hsa-miR-599, hsa-miR-3915, hsa-miR-106a-5p, hsa-miR-1825, hsa-miR-1287-5p, hsa-miR-30c-1-3p, hsa-miR-30e-3p,
hsa-miR-152-5p, hsa-miR-20a-3p, hsa-miR-532-5p, hsa-miR-483-3p, hsa-miR-6760-5p, hsa-miR-4683, hsa-miR-3664-5p, hsa-miR-6890-3p, hsa-miR-6740-3p, hsa-miR-620, hsa-miR-6741-3p, hsa-miR-6765-3p, hsa-miR-1538, hsa-miR-4430, hsa-miR-4789-5p, hsa-miR-29a-3p, hsa-miR-4425, hsa-miR-6846-5p, hsa-miR-16-2-3p, hsa-miR-621, hsa-miR-17-5p, hsa-miR-3147, hsa-miR-548aw, hsa-miR-125b-5p, hsa-miR-548ad-5p,
hsa-miR-488-3p, hsa-miR-4694-3p, hsa-miR-6800-3p, hsa-miR-1304-3p, hsa-miR-485-3p, hsa-miR-370-5p, hsa-miR-4641, hsa-miR-7-1-3p, hsa-miR-4680-5p, hsa-miR-450b-3p, hsa-miR-4324, hsa-miR-4699-3p, hsa-miR-6873-3p, hsa-miR-4687-5p, hsa-miR-218-2-3p, hsa-miR-3167, hsa-miR-6764-5p, hsa-miR-3134, hsa-miR-548az-3p, hsa-miR-3914, hsa-miR-20b-5p, hsa-miR-4727-3p, hsa-miR-7854-3p, hsa-miR-548h-5p, hsa-miR-4764-5p,
hsa-miR-1306-5p, hsa-miR-6847-5p, hsa-miR-1539, hsa-miR-7151-3p, hsa-miR-221-5p, hsa-miR-4485-5p, hsa-miR-4756-5p, hsa-miR-4784, hsa-miR-3617-5p, hsa-miR-4677-3p, hsa-miR-8076, hsa-miR-4516, hsa-miR-548d-3p, hsa-miR-6832-3p, hsa-miR-519e-3p, hsa-miR-6874-3p, hsa-miR-4726-3p, hsa-miR-373-5p, hsa-miR-8082, hsa-miR-452-5p, hsa-miR-4657, hsa-miR-6890-5p, hsa-miR-3135b, hsa-miR-6856-3p, hsa-miR-1307-3p,
hsa-miR-5587-3p, hsa-miR-4667-3p, hsa-miR-153-5p, hsa-miR-367-3p, hsa-miR-539-5p, hsa-miR-1976, hsa-miR-374b-5p, hsa-miR-7109-3p, hsa-miR-30b-3p, hsa-miR-127-5p, hsa-miR-486-3p, hsa-miR-1200, hsa-miR-216b-5p, hsa-miR-4787-5p, hsa-miR-197-3p, hsa-miR-30d-3p, hsa-miR-129-5p, hsa-miR-381-3p, hsa-miR-3159, hsa-miR-103b, hsa-miR-15b-5p, hsa-miR-8084, hsa-miR-4514, hsa-miR-134-5p, hsa-miR-4664-5p,
hsa-miR-4781-3p, hsa-miR-6797-5p, hsa-miR-8062, hsa-miR-4698, hsa-miR-3177-5p, hsa-miR-409-3p, hsa-miR-625-5p, hsa-miR-6893-5p, hsa-miR-3662, hsa-miR-500a-5p, hsa-miR-506-5p, hsa-miR-892a, hsa-miR-15a-5p, hsa-miR-3117-3p, hsa-miR-624-3p, hsa-miR-504-5p, hsa-miR-548a-5p, hsa-miR-6805-5p, hsa-let-7c-5p, hsa-miR-3925-3p, hsa-miR-1304-5p, hsa-miR-758-3p, hsa-miR-326, hsa-miR-203a-3p, hsa-miR-4741,
hsa-miR-539-3p, hsa-miR-548ab, hsa-miR-16-1-3p, hsa-miR-4451, hsa-miR-6770-5p, hsa-miR-296-3p, hsa-miR-501-5p, hsa-miR-3690, hsa-miR-544a, hsa-miR-365a-3p, hsa-miR-1277-3p, hsa-miR-2052, hsa-miR-6866-3p, hsa-miR-516b-3p, hsa-miR-548as-5p, hsa-miR-1914-3p, hsa-miR-3152-5p, hsa-miR-6807-5p, hsa-miR-548ay-5p, hsa-miR-6760-3p, hsa-miR-2276-5p, hsa-miR-4505, hsa-miR-4753-3p, hsa-miR-6885-3p, hsa-miR-34b-3p,
hsa-miR-154-3p, hsa-miR-607, hsa-miR-3180-5p, hsa-miR-3606-5p, hsa-miR-424-5p, hsa-miR-5195-3p, hsa-miR-19b-2-5p, hsa-miR-6751-3p, hsa-miR-548bb-5p, hsa-miR-1468-3p, hsa-miR-98-5p, hsa-miR-1343-5p, hsa-miR-185-5p, hsa-miR-3120-5p, hsa-miR-6727-3p, hsa-miR-106b-5p, hsa-miR-548f-3p, hsa-miR-1-3p, hsa-miR-921, hsa-miR-638, hsa-miR-4659b-5p, hsa-miR-6768-5p, hsa-miR-361-3p, hsa-miR-4318, hsa-miR-3927-3p,
hsa-miR-1272, hsa-miR-3166, hsa-miR-939-5p, hsa-let-7a-2-3p, hsa-miR-133b, hsa-miR-1266-3p, hsa-miR-6758-3p, hsa-miR-1233-5p, hsa-miR-4668-3p, hsa-let-7e-5p, hsa-miR-875-3p, hsa-miR-6821-3p, hsa-miR-7113-3p, hsa-miR-548z, hsa-miR-224-5p, hsa-miR-4707-5p, hsa-miR-7160-3p, hsa-miR-891a-3p, hsa-miR-339-5p, hsa-miR-192-5p, hsa-miR-6838-5p, hsa-miR-548ae-5p, hsa-miR-1250-3p, hsa-miR-6501-5p, hsa-miR-455-3p,
hsa-miR-6511b-5p, hsa-miR-5088-3p, hsa-miR-3170, hsa-miR-548f-5p, hsa-miR-548g-5p, hsa-miR-2113, hsa-miR-3944-5p, hsa-miR-124-3p, hsa-let-7a-5p, hsa-miR-6782-3p, hsa-miR-3912-5p, hsa-let-7f-1-3p, hsa-miR-92b-3p, hsa-miR-28-3p, hsa-miR-548ac, hsa-miR-2681-3p, hsa-miR-3916, hsa-miR-4257, hsa-miR-1199-3p, hsa-miR-411-5p, hsa-miR-1206, hsa-miR-4666a-3p, hsa-miR-6823-5p, hsa-miR-7154-5p, hsa-miR-192-3p,
hsa-miR-186-3p, hsa-miR-423-5p, hsa-miR-20a-5p, hsa-miR-6768-3p, hsa-miR-7106-5p, hsa-miR-4323, hsa-miR-4254, hsa-miR-3671, hsa-miR-215-3p, hsa-miR-766-3p, hsa-miR-300, hsa-miR-5089-5p, hsa-miR-4643, hsa-miR-6833-5p, hsa-miR-103a-3p, hsa-miR-3192-5p, hsa-miR-4685-3p, hsa-miR-493-5p, hsa-miR-6773-3p, hsa-miR-1231, hsa-miR-218-5p, hsa-miR-4529-5p, hsa-miR-1253, hsa-miR-548au-5p, hsa-miR-6134,
hsa-miR-5186, hsa-miR-4314, hsa-miR-6747-3p, hsa-miR-107, hsa-miR-34c-5p, hsa-miR-128-3p, hsa-miR-4433b-3p, hsa-miR-204-3p, hsa-miR-6831-5p, hsa-miR-7843-3p, hsa-miR-374c-5p, hsa-miR-449a, hsa-miR-8085, hsa-miR-513a-5p, hsa-miR-4524a-5p, hsa-miR-320a-3p, hsa-miR-6875-3p, hsa-miR-4777-3p, hsa-miR-7848-3p, hsa-miR-1910-3p, hsa-miR-6858-3p, hsa-miR-4646-3p, hsa-miR-3622b-5p, hsa-miR-1258, hsa-miR-7845-5p,
hsa-miR-6742-5p, hsa-miR-27b-3p, hsa-miR-6883-5p, hsa-miR-3622b-3p, hsa-miR-4659a-5p, hsa-miR-4308, hsa-let-7g-3p, hsa-miR-603, hsa-miR-548l, hsa-miR-548aq-5p, hsa-miR-1236-3p, hsa-miR-3175, hsa-miR-655-3p, hsa-miR-1199-5p, hsa-miR-514b-5p, hsa-miR-4453, hsa-miR-429, hsa-miR-5580-3p, hsa-miR-503-5p, hsa-miR-4270, hsa-miR-4728-5p, hsa-miR-5011-5p, hsa-miR-4692, hsa-miR-660-3p, hsa-miR-4438,
hsa-miR-6870-3p, hsa-miR-3674, hsa-miR-374a-5p, hsa-miR-6787-3p, hsa-miR-491-5p, hsa-miR-6847-3p, hsa-miR-520d-5p, hsa-miR-1252-5p, hsa-miR-25-3p, hsa-miR-629-3p, hsa-miR-6785-5p, hsa-miR-3158-5p, hsa-miR-4722-5p, hsa-miR-410-3p, hsa-miR-7156-3p, hsa-miR-206, hsa-miR-3646, hsa-miR-93-5p, hsa-miR-199b-5p, hsa-miR-6867-5p, hsa-miR-24-3p, hsa-miR-4488, hsa-miR-6829-3p, hsa-miR-6756-5p, hsa-miR-3689d,
hsa-miR-6738-5p, hsa-miR-4433a-3p, hsa-miR-1226-3p, hsa-miR-490-3p, hsa-miR-3942-5p, hsa-miR-369-3p, hsa-miR-489-3p, hsa-miR-6763-5p, hsa-miR-6737-5p, hsa-miR-4775, hsa-miR-4713-3p, hsa-miR-6083, hsa-miR-105-5p, hsa-miR-214-3p, hsa-miR-6828-5p, hsa-miR-640, hsa-miR-101-3p, hsa-miR-193b-5p, hsa-miR-450b-5p, hsa-miR-143-5p, hsa-miR-148a-3p, hsa-miR-5193, hsa-miR-190a-3p, hsa-miR-6851-5p, hsa-miR-342-5p,
hsa-miR-4705, hsa-miR-4673, hsa-miR-211-3p, hsa-miR-6869-5p, hsa-miR-6755-5p, hsa-miR-7515, hsa-miR-4752, hsa-miR-4999-5p, hsa-miR-196a-3p, hsa-miR-6892-3p, hsa-miR-6886-3p, hsa-miR-200b-3p, hsa-let-7d-5p, hsa-miR-4434, hsa-miR-4524a-3p, hsa-miR-608, hsa-miR-6830-3p, hsa-miR-4484, hsa-miR-3682-5p, hsa-miR-634, hsa-miR-6129, hsa-miR-372-5p, hsa-miR-1827, hsa-miR-5582-3p, hsa-miR-4725-5p,
hsa-miR-33b-5p, hsa-miR-335-5p, hsa-miR-6817-3p, hsa-miR-4776-3p, hsa-miR-650, hsa-miR-4695-3p, hsa-miR-4298, hsa-miR-3121-5p, hsa-miR-449b-3p, hsa-miR-132-3p, hsa-miR-30b-5p, hsa-miR-4717-5p, hsa-miR-484, hsa-miR-5191, hsa-miR-3125, hsa-miR-504-3p, hsa-miR-3692-3p, hsa-miR-5681b, hsa-miR-382-3p, hsa-miR-2467-5p, hsa-miR-487a-3p, hsa-miR-3157-3p, hsa-miR-4779, hsa-miR-671-5p, hsa-miR-21-5p,
hsa-miR-3688-3p, hsa-miR-3150a-3p, hsa-miR-1910-5p, hsa-miR-6721-5p, hsa-miR-8083, hsa-miR-6822-3p, hsa-miR-744-3p, hsa-miR-5585-3p, hsa-miR-6131, hsa-miR-26b-5p, hsa-miR-331-5p, hsa-miR-345-5p, hsa-miR-873-5p, hsa-miR-4739, hsa-miR-130b-5p, hsa-miR-3150b-3p, hsa-miR-6124, hsa-miR-122-5p, hsa-miR-3184-5p, hsa-miR-7847-3p, hsa-miR-3976, hsa-miR-9-3p, hsa-miR-6079, hsa-miR-16-5p, hsa-miR-4288,
hsa-miR-18a-3p, hsa-miR-6804-5p, hsa-miR-548h-3p, hsa-miR-3155b, hsa-miR-5589-5p, hsa-miR-1292-3p, hsa-miR-5685, hsa-miR-938, hsa-miR-6133, hsa-miR-548b-5p, hsa-miR-6809-5p, hsa-miR-6516-5p, hsa-miR-4436a, hsa-miR-1323, hsa-miR-5699-5p, hsa-miR-4711-3p, hsa-miR-3174, hsa-miR-4458, hsa-miR-641, hsa-miR-520a-5p, hsa-miR-1909-5p, hsa-miR-1297, hsa-miR-335-3p, hsa-miR-6806-5p, hsa-miR-155-5p,
hsa-miR-6743-5p, hsa-miR-8086, hsa-miR-4676-3p, hsa-miR-4651, hsa-miR-200c-5p, hsa-miR-3161, hsa-let-7b-3p, hsa-miR-494-3p, hsa-miR-6780a-5p, hsa-miR-3924, hsa-miR-1270, hsa-miR-6888-5p, hsa-miR-6766-5p, hsa-miR-3190-3p, hsa-miR-769-3p, hsa-miR-195-5p, hsa-miR-4678, hsa-miR-4287, hsa-miR-2467-3p, hsa-miR-1179, hsa-miR-487a-5p, hsa-miR-548aj-5p, hsa-miR-7977, hsa-miR-3074-5p, hsa-miR-96-3p,
hsa-miR-188-3p, hsa-miR-4703-5p, hsa-miR-122-3p, hsa-miR-1226-5p, hsa-miR-6855-5p, hsa-miR-4531, hsa-miR-6769b-3p, hsa-miR-4735-5p, hsa-miR-491-3p, hsa-miR-181a-2-3p, hsa-miR-6859-5p, hsa-miR-548w, hsa-miR-548y, hsa-miR-449c-3p, hsa-miR-874-3p, hsa-miR-6130, hsa-miR-188-5p, hsa-miR-143-3p, hsa-miR-4786-3p, hsa-miR-6878-3p, hsa-miR-4690-3p, hsa-miR-6888-3p, hsa-miR-1185-2-3p, hsa-miR-629-5p, hsa-miR-221-3p,
hsa-miR-6511a-5p, hsa-miR-4469, hsa-miR-4266, hsa-miR-6819-5p, hsa-miR-6779-5p, hsa-miR-133a-3p, hsa-miR-548as-3p, hsa-miR-138-2-3p, hsa-miR-1-5p, hsa-miR-513a-3p, hsa-miR-92a-3p, hsa-miR-1302, hsa-miR-2115-5p, hsa-miR-6720-3p, hsa-let-7c-3p, hsa-miR-4500, hsa-miR-4771, hsa-miR-149-3p, hsa-miR-3622a-3p, hsa-miR-98-3p, hsa-miR-29a-5p, hsa-miR-515-3p, hsa-miR-4472, hsa-miR-605-3p, hsa-miR-147a,
hsa-miR-5590-3p, hsa-miR-495-3p, hsa-miR-4275, hsa-miR-3714, hsa-miR-4700-3p, hsa-miR-6752-5p, hsa-miR-6834-5p, hsa-miR-1184, hsa-miR-4645-3p, hsa-miR-767-5p, hsa-miR-3612, hsa-miR-4716-5p, hsa-miR-610, hsa-miR-32-3p, hsa-miR-548k, hsa-miR-1290, hsa-miR-10a-5p, hsa-miR-5787, hsa-miR-6832-5p, hsa-miR-146a-5p, hsa-miR-644a, hsa-miR-19a-5p, hsa-miR-3936, hsa-miR-6780b-3p, hsa-miR-524-5p,
hsa-miR-150-5p, hsa-miR-4460, hsa-miR-1296-3p, hsa-miR-10b-3p, hsa-miR-24-1-5p, hsa-miR-4644, hsa-miR-3163, hsa-miR-497-3p, hsa-miR-5590-5p, hsa-miR-148b-5p, hsa-miR-548x-5p, hsa-miR-6736-3p, hsa-miR-7152-5p, hsa-miR-4325, hsa-miR-7154-3p, hsa-miR-199a-5p, hsa-miR-4491, hsa-miR-6811-5p, hsa-miR-1291, hsa-miR-885-5p, hsa-miR-513b-5p, hsa-miR-873-3p, hsa-miR-622, hsa-miR-200c-3p, hsa-miR-4712-3p,
hsa-miR-6820-5p, hsa-miR-34a-5p, hsa-miR-1265, hsa-miR-4638-5p, hsa-miR-365b-3p, hsa-miR-6747-5p, hsa-miR-1281, hsa-miR-656-3p, hsa-miR-545-3p, hsa-miR-4279, hsa-miR-548o-3p, hsa-miR-377-5p, hsa-miR-19a-3p, hsa-miR-6512-3p, hsa-miR-195-3p, hsa-miR-3941, hsa-miR-548o-5p, hsa-miR-4668-5p, hsa-miR-141-3p, hsa-miR-544b, hsa-miR-548am-5p, hsa-miR-302f, hsa-miR-5571-5p, hsa-miR-449c-5p, hsa-miR-6812-5p,
hsa-miR-1273h-3p, hsa-miR-574-5p, hsa-miR-3133, hsa-miR-6876-5p, hsa-miR-10b-5p, hsa-miR-4757-5p, hsa-miR-548ar-3p, hsa-miR-6856-5p, hsa-miR-1237-5p, hsa-miR-6731-5p, hsa-miR-497-5p, hsa-miR-8054, hsa-miR-935, hsa-miR-7703, hsa-miR-548e-5p, hsa-miR-513c-5p, hsa-miR-451a, hsa-miR-3928-3p, hsa-miR-142-5p, hsa-miR-519e-5p, hsa-miR-8073, hsa-miR-216a-5p, hsa-miR-8060, hsa-miR-34b-5p, hsa-miR-1972,
hsa-miR-548av-5p, hsa-miR-6861-5p, hsa-miR-627-3p, hsa-miR-4465, hsa-miR-6814-5p, hsa-miR-378a-5p, hsa-miR-186-5p, hsa-miR-4646-5p, hsa-miR-4447, hsa-miR-1324, hsa-miR-18b-5p, hsa-miR-876-5p, hsa-miR-362-3p, hsa-miR-559, hsa-let-7a-3p, hsa-miR-324-5p, hsa-miR-4723-3p, hsa-miR-4433b-5p, hsa-miR-4743-3p, hsa-miR-145-5p, hsa-miR-19b-3p, hsa-miR-4289, hsa-miR-5694, hsa-miR-376c-3p, hsa-miR-6720-5p,
hsa-miR-4302, hsa-miR-485-5p, hsa-miR-548e-3p, hsa-miR-642a-5p, hsa-miR-193b-3p, hsa-miR-3183, hsa-miR-619-5p, hsa-miR-548d-5p, hsa-miR-6509-3p, hsa-miR-328-5p, hsa-miR-3913-5p, hsa-miR-340-5p, hsa-miR-3652, hsa-miR-665, hsa-miR-6510-5p, hsa-miR-7852-3p, hsa-miR-1197, hsa-miR-4719, hsa-miR-6513-5p, hsa-miR-4284, hsa-miR-182-3p, hsa-miR-6504-3p, hsa-miR-144-3p, hsa-miR-6757-5p, hsa-miR-548ap-5p,
hsa-miR-3689a-3p, hsa-miR-4536-5p, hsa-miR-4679, hsa-miR-4774-3p, hsa-miR-4645-5p, hsa-miR-5007-5p, hsa-miR-5000-3p, hsa-miR-4751, hsa-let-7b-5p, hsa-miR-6826-5p, hsa-miR-4306, hsa-miR-1470, hsa-miR-32-5p, hsa-miR-887-5p, hsa-miR-490-5p, hsa-miR-6728-3p, hsa-miR-525-5p, hsa-miR-597-3p, hsa-miR-3193, hsa-miR-7110-3p, hsa-miR-589-3p, hsa-miR-613, hsa-miR-6516-3p, hsa-miR-6848-5p, hsa-miR-3677-5p,
hsa-miR-4524b-3p, hsa-miR-363-3p, hsa-miR-616-5p, hsa-miR-4446-5p, hsa-miR-3679-3p, hsa-miR-4738-3p, hsa-miR-371b-5p, hsa-miR-4710, hsa-miR-646, hsa-miR-3613-5p, hsa-miR-4639-3p, hsa-miR-181a-5p, hsa-miR-7110-5p, hsa-miR-3155a, hsa-miR-1207-5p, hsa-miR-545-5p, hsa-miR-23b-3p, hsa-miR-6788-5p, hsa-miR-298, hsa-let-7g-5p, hsa-miR-1277-5p, hsa-miR-383-3p, hsa-miR-4735-3p, hsa-miR-1321, hsa-miR-562,
hsa-miR-3615, hsa-miR-127-3p, hsa-miR-6802-3p, hsa-miR-3124-3p, hsa-miR-3977, hsa-miR-1229-3p, hsa-miR-6796-5p, hsa-miR-2054, hsa-miR-6506-5p, hsa-miR-4699-5p, hsa-miR-578, hsa-miR-4524b-5p, hsa-miR-6791-3p, hsa-miR-6884-5p, hsa-let-7f-2-3p, hsa-miR-548a-3p, hsa-miR-6513-3p, hsa-miR-6754-5p, hsa-miR-3187-3p, hsa-miR-8064, hsa-miR-6127, hsa-miR-564, hsa-miR-223-3p, hsa-miR-141-5p, hsa-miR-125a-3p,
hsa-miR-3189-5p, hsa-miR-33b-3p, hsa-miR-516a-3p, hsa-miR-1185-1-3p, hsa-miR-6880-5p, hsa-miR-4423-5p, hsa-miR-27a-3p, hsa-miR-450a-1-3p, hsa-miR-4672, hsa-miR-7849-3p, hsa-miR-711, hsa-miR-7162-5p, hsa-miR-587, hsa-miR-1249-5p, hsa-miR-6809-3p, hsa-miR-499b-5p, hsa-miR-5693, hsa-miR-4294, hsa-miR-515-5p, hsa-miR-4538, hsa-miR-466, hsa-miR-6744-3p, hsa-miR-135b-3p, hsa-miR-3688-5p, hsa-miR-764,
hsa-miR-329-3p, hsa-miR-3934-5p, hsa-miR-4307, hsa-miR-548c-5p, hsa-miR-134-3p, hsa-miR-30c-2-3p, hsa-miR-550b-2-5p, hsa-miR-765, hsa-miR-615-3p, hsa-miR-6745, hsa-miR-93-3p, hsa-miR-200a-3p, hsa-miR-4695-5p, hsa-miR-3689c, hsa-miR-106a-3p, hsa-miR-487b-5p, hsa-miR-9-5p, hsa-miR-3151-5p, hsa-miR-208a-5p, hsa-miR-6778-5p, hsa-miR-140-3p, hsa-miR-4537, hsa-let-7i-5p, hsa-miR-548bb-3p, hsa-miR-7-2-3p,
hsa-miR-1915-3p, hsa-miR-363-5p, hsa-let-7f-5p, hsa-miR-323a-3p, hsa-miR-8057, hsa-miR-532-3p, hsa-miR-6778-3p, hsa-miR-548j-5p, hsa-miR-632, hsa-miR-5703, hsa-miR-1205, hsa-miR-4768-5p, hsa-miR-1224-3p

microRNA set: xenobiotic metabolic process (GO:0006805)
